# Spontaneous neonatal pneumothorax

Organism: Homo sapiens
Source: Human Phenotype Ontology gene annotations

Pneumothorax occurring neonatally without traumatic injury to the chest or lung.

Genes with this phenotype in their diseases (3):
- ADAMTS2 (ADAM metallopeptidase with thrombospondin type 1 motif 2): Ehlers-Danlos syndrome, dermatosparaxis type (OMIM:225410, 1/15)
- CCR2 (C-C motif chemokine receptor 2): Cystic Disease of Lung (OMIM:219600)
- SFTPB (surfactant protein B): Neonatal acute respiratory distress syndrome due to SP-B deficiency (ORPHA:217563, occasional)

Identifier: HP:0004876
Synonyms: Neonatal pneumothorax
Parent terms: is a Spontaneous pneumothorax
